Organism: Homo sapiens
Source: Enrichr library lncHUB lncRNA Co-Expression
Set type: genes whose expression correlates most with the named gene across public RNA-seq samples
Resource: https://amp.pharm.mssm.edu/lnchub/

Genes (100):
- WDR81 (WD repeat domain 81)
- PNMA6A (PNMA family member 6A)
- FZD9 (frizzled class receptor 9)
- IRF4 (interferon regulatory factor 4)
- CAPN3 (calpain 3)
- MITF (melanocyte inducing transcription factor)
- HEXIM2 (HEXIM P-TEFb complex subunit 2)
- GYPC (glycophorin C (Gerbich blood group))
- TSPAN10 (tetraspanin 10)
- GPR143 (G protein-coupled receptor 143)
- LYRM4 (LYR motif containing 4)
- TYR (tyrosinase)
- OCA2 (OCA2 melanosomal transmembrane protein)
- CLCN7 (Cl-/H+ antiporter 7)
- VAT1 (vesicle amine transport 1)
- DIPK1B (divergent protein kinase domain 1B)
- MFSD12 (major facilitator superfamily domain containing 12)
- TBC1D7 (TBC1 domain family member 7)
- PIK3CD (phosphatidylinositol-4,5-bisphosphate 3-kinase catalytic subunit delta)
- UBL7 (ubiquitin like 7)
- NANOS1 (nanos C2HC-type zinc finger 1)
- ST3GAL4 (ST3 beta-galactoside alpha-2,3-sialyltransferase 4)
- ACCSL (1-aminocyclopropane-1-carboxylate synthase homolog (inactive) like)
- TRIM63 (tripartite motif containing 63)
- SLC66A1 (solute carrier family 66 member 1)
- VEGFB (vascular endothelial growth factor B)
- PAX3 (paired box 3)
- HSPB2 (heat shock protein family B (small) member 2)
- ARL2 (ARF like GTPase 2)
- SLC6A17 (solute carrier family 6 member 17)
- CLN6 (CLN6 transmembrane ER protein)
- ST6GALNAC2 (ST6 N-acetylgalactosaminide alpha-2,6-sialyltransferase 2)
- ZNF362 (zinc finger protein 362)
- CDK2 (cyclin dependent kinase 2)
- VPS18 (VPS18 core subunit of CORVET and HOPS complexes)
- LURAP1 (leucine rich adaptor protein 1)
- CTNS (cystinosin, lysosomal cystine transporter)
- SOX10 (SRY-box transcription factor 10)
- ALX1 (ALX homeobox 1)
- SLX9 (SLX9 ribosome biogenesis factor)
- GLMP (glycosylated lysosomal membrane protein)
- MAP3K11 (mitogen-activated protein kinase kinase kinase 11)
- PPT2-EGFL8 (PPT2-EGFL8 readthrough (NMD candidate))
- HPS1 (HPS1 biogenesis of lysosomal organelles complex 3 subunit 1)
- TRPV2 (transient receptor potential cation channel subfamily V member 2)
- MMP17 (matrix metallopeptidase 17)
- HSD17B14 (hydroxysteroid 17-beta dehydrogenase 14)
- PARVB (parvin beta)
- ZNF581 (zinc finger protein 581)
- PIR (pirin)
- LZTS1 (leucine zipper tumor suppressor 1)
- RAB38 (RAB38, member RAS oncogene family)
- MLANA (melan-A)
- MPV17 (mitochondrial inner membrane protein MPV17)
- TNFRSF14 (TNF receptor superfamily member 14)
- RENBP (renin binding protein)
- SLC45A2 (solute carrier family 45 member 2)
- TRPM1 (transient receptor potential cation channel subfamily M member 1)
- TEKTIP1 (tektin bundle interacting protein 1)
- KCNAB2 (potassium voltage-gated channel subfamily A regulatory beta subunit 2)
- NFKBIL1 (NFKB inhibitor like 1)
- SNHG32 (small nucleolar RNA host gene 32)
- GAPDHS (glyceraldehyde-3-phosphate dehydrogenase, spermatogenic)
- MAD1L1 (mitotic arrest deficient 1 like 1)
- ABCB5 (ATP binding cassette subfamily B member 5)
- PKNOX2 (PBX/knotted 1 homeobox 2)
- EXTL1 (exostosin like glycosyltransferase 1)
- AGPAT1 (1-acylglycerol-3-phosphate O-acyltransferase 1)
- LRRN4CL (LRRN4 C-terminal like)
- SLC24A5 (solute carrier family 24 member 5)
- LRMDA (leucine rich melanocyte differentiation associated)
- NSG1 (neuronal vesicle trafficking associated 1)
- PPT2 (palmitoyl-protein thioesterase 2)
- CABLES1 (Cdk5 and Abl enzyme substrate 1)
- SYDE1 (synapse defective Rho GTPase activating protein 1)
- CCDC140 (CCDC140 long non-coding RNA)
- PMEL (premelanosome protein)
- BIN3 (bridging integrator 3)
- SNX8 (sorting nexin 8)
- FAM53B (family with sequence similarity 53 member B)
- TSPAN4 (tetraspanin 4)
- AMDHD2 (amidohydrolase domain containing 2)
- HEXA (hexosaminidase subunit alpha)
- RGS20 (regulator of G protein signaling 20)
- TMEM201 (transmembrane protein 201)
- FBXO7 (F-box protein 7)
- CA14 (carbonic anhydrase 14)
- ZNF749 (zinc finger protein 749)
- CHCHD6 (coiled-coil-helix-coiled-coil-helix domain containing 6)
- TFAP2A (transcription factor AP-2 alpha)
- ABCD1 (ATP binding cassette subfamily D member 1)
- FAM167B (family with sequence similarity 167 member B)
- C10orf90 (chromosome 10 open reading frame 90)
- GPATCH3 (G-patch domain containing 3)
- PLOD3 (procollagen-lysine,2-oxoglutarate 5-dioxygenase 3)
- FNDC10 (fibronectin type III domain containing 10)
- HACL2 (2-hydroxyacyl-CoA lyase 2)
- SSU72 (SSU72 homolog, RNA polymerase II CTD phosphatase)
- TBC1D16 (TBC1 domain family member 16)
- FAHD2B (fumarylacetoacetate hydrolase domain containing 2B)

Gene set: PIK3CD-AS2
